GO term: fucosyltransferase activity
Species: Xenopus laevis
Database: Gene Ontology annotations
Description: Catalysis of the transfer of a fucosyl group to an acceptor molecule, typically another carbohydrate or a lipid.
Identifier: GO:0008417
Parent terms: is a hexosyltransferase activity
Child terms with annotated genes: alpha-(1,2)-fucosyltransferase activity (4); alpha-(1->3)-fucosyltransferase activity (7); alpha-(1->6)-fucosyltransferase activity (2); peptide-O-fucosyltransferase activity (6)
Aspect: molecular function
Evidence codes: IEA electronic annotation

Genes annotated directly: enables, IEA (15):
fut1.L fut1.S fut2.L fut2.S fut3.L fut4.S fut5.S fut6.2.L fut6.S fut7.L fut9.L fut9.S pofut3.L pofut4.L pofut4.S

Further genes annotated to more specific terms (5):
- fut8.L (fucosyltransferase 8 (alpha (1,6) fucosyltransferase) L homeolog)
- fut8.S (fucosyltransferase 8 (alpha (1,6) fucosyltransferase) S homeolog)
- pofut1.L (protein O-fucosyltransferase 1 L homeolog)
- pofut2.L (protein O-fucosyltransferase 2 L homeolog)
- pofut2.S (protein O-fucosyltransferase 2 S homeolog)
